adenylate cyclase-inhibiting g-protein coupled receptor signaling pathway
Homo sapiens, Harmonizome dataset GO Biological Process Annotations 2015

The series of molecular signals generated as a consequence of a G-protein coupled receptor binding to its physiological ligand, where the pathway proceeds through inhibition of adenylyl cyclase activity and a subsequent decrease in the concentration of cyclic AMP (cAMP). (Gene Ontology, GO_0007193)

Link: http://amigo.geneontology.org/amigo/term/GO:0007193
Set type: biological process

Genes (63):
- ADCY1 (adenylate cyclase 1)
- ADCY2 (adenylate cyclase 2)
- ADCY3 (adenylate cyclase 3)
- ADCY4 (adenylate cyclase 4)
- ADCY5 (adenylate cyclase 5)
- ADCY6 (adenylate cyclase 6)
- ADCY7 (adenylate cyclase 7)
- ADCY8 (adenylate cyclase 8)
- ADCY9 (adenylate cyclase 9)
- ADORA1 (adenosine A1 receptor)
- ADRA2A (adrenoceptor alpha 2A)
- APLP1 (amyloid beta precursor like protein 1)
- CHRM1 (cholinergic receptor muscarinic 1)
- CHRM2 (cholinergic receptor muscarinic 2)
- CHRM3 (cholinergic receptor muscarinic 3)
- CHRM4 (cholinergic receptor muscarinic 4)
- CHRM5 (cholinergic receptor muscarinic 5)
- CORT (cortistatin)
- DRD2 (dopamine receptor D2)
- DRD3 (dopamine receptor D3)
- DRD4 (dopamine receptor D4)
- FFAR3 (free fatty acid receptor 3)
- FLNA (filamin A)
- GABBR1 (gamma-aminobutyric acid type B receptor subunit 1)
- GALR3 (galanin receptor 3)
- GNAI1 (G protein subunit alpha i1)
- GNAI2 (G protein subunit alpha i2)
- GNAI3 (G protein subunit alpha i3)
- GNAL (G protein subunit alpha L)
- GNAT3 (G protein subunit alpha transducin 3)
- GNAZ (G protein subunit alpha z)
- GPR37 (G protein-coupled receptor 37)
- GPR37L1 (G protein-coupled receptor 37 like 1)
- GRIK3 (glutamate ionotropic receptor kainate type subunit 3)
- GRM2 (glutamate metabotropic receptor 2)
- GRM3 (glutamate metabotropic receptor 3)
- GRM4 (glutamate metabotropic receptor 4)
- GRM6 (glutamate metabotropic receptor 6)
- GRM7 (glutamate metabotropic receptor 7)
- GRM8 (glutamate metabotropic receptor 8)
- HTR1A (5-hydroxytryptamine receptor 1A)
- HTR1B (5-hydroxytryptamine receptor 1B)
- HTR1D (5-hydroxytryptamine receptor 1D)
- HTR1E (5-hydroxytryptamine receptor 1E)
- HTR1F (5-hydroxytryptamine receptor 1F)
- INSL3 (insulin like 3)
- MCHR1 (melanin concentrating hormone receptor 1)
- NPR3 (natriuretic peptide receptor 3)
- NPY1R (neuropeptide Y receptor Y1)
- NPY2R (neuropeptide Y receptor Y2)
- OPRD1 (opioid receptor delta 1)
- OPRK1 (opioid receptor kappa 1)
- OPRL1 (opioid related nociceptin receptor 1)
- OPRM1 (opioid receptor mu 1)
- P2RY1 (purinergic receptor P2Y1)
- P2RY12 (purinergic receptor P2Y12)
- PTGDR2 (prostaglandin D2 receptor 2)
- RGS1 (regulator of G protein signaling 1)
- RIC8A (RIC8 guanine nucleotide exchange factor A)
- RXFP2 (relaxin family peptide receptor 2)
- S1PR1 (sphingosine-1-phosphate receptor 1)
- S1PR3 (sphingosine-1-phosphate receptor 3)
- SSTR2 (somatostatin receptor 2)
